Organism: Homo sapiens
Source: Enrichr library Rare Diseases AutoRIF ARCHS4 Predictions
Set type: genes associated with a disease
Resource: https://amp.pharm.mssm.edu/geneshot/

Genes (200):
SLCO1B1, CYP2E1, C4A, PGLYRP2, APOC4-APOC2, F13B, APOC3, UGT2B7, SERPIND1, GJB1, UGT1A4, ALDH4A1, PLA2G12B, ACOT12, MBL2, APOA5, ADH1A, SAA4, CREB3L3, ORM1, HP, F2, CES1, ABCB4, OTC,
HAO2, POR, G6PC1, NR1H4, A1CF, NR1I2, MST1, TMBIM1, SERPINA4, CFHR5, AADAC, PCK2, CYP2C8, SLC38A3, RP5-966M1.6, CFHR3, ALB, HPR, SERPINA7, SLC22A7, TMPRSS6, UGT2B15, KHK, SLC25A47, ADI1,
APOC1, C8A, SLC39A14, HPN, APOH, C5, AOX1, SERPINF2, FMO3, CPB2, AGXT, CYP4F12, CYP2C9, ABCC6, MAT1A, ACOX2, FMO5, CYP2A6, CFI, C6, F11, AFM, CYP8B1, SLC10A1, CES2,
SEPHS2, GYS2, ASGR2, CYP2C18, INHBC, C3P1, PKLR, HPX, GLYAT, FGL1, AMBP, P4HB, HPD, NUCB1, ABCG5, EHHADH, HGFAC, ABCB11, HRG, SERPINC1, SLC22A1, APOF, ADH4, PRODH2, SEC16B,
ACY1, PCYT2, ITIH4, CYP4A11, CFHR4, ASL, ACAA1, CYP4A22, ANGPTL3, RBP4, BAAT, ACSM2A, HYAL1, SELENOP, MTND4P20, MGAT4B, SERPINA1, APOC2, TAT, ACSM2B, AGT, ASGR1, HNF4A, UGT1A3, C3,
AGXT2, UGT1A9, HABP2, PON1, ADH6, F7, UGT2B4, APCS, ACSM5, PC, PROC, PCK1, TFR2, VTN, RBP5, MTTP, GBP7, ABCC2, F5, TF, AKR1C4, SHMT1, SLC27A2, SLC2A2, ITIH3,
UGT2B10, EPHX1, CERS2, F12, OSGIN1, UROC1, ANG, NAT2, FGB, BHMT, ITIH1, BHMT2, CFHR2, HAO1, DPYS, GLYATL1, PLG, MLXIPL, ORM2, PAH, HSD17B6, KNG1, CYP2D6, SLC28A1, TDO2,
C2, TM4SF5, TMT1A, C9, CYP4F2, GLYCTK, C4BPA, RP4-608O15.3, FGA, F9, ABCG8, ITIH2, C8B, TST, MST1P2, ADH1C, FTCD, ARG1, SERPINA11, FGG, HGD, PLGLB2, CFB, CFH, ENTPD5

Gene set: Protoporphyria
